Disease: hereditary sensory and autonomic neuropathy type 9
Species: Rattus norvegicus
Database: Rat Genome Database disease ontology annotations
Description: A hereditary sensory and autonomic neuropathy characterized by global developmental delay, intellectual disability, hypotonia, dysarthria, abnormal gait, hyporeflexia, and central hypoventilation or apnea that has material basis in homozygous or compound heterozygous mutation in the TECPR2 gene on chromosome 14q32. Additional symptoms due to peripheral neuropathy or autonomic dysfunction are more variable.
Identifier: DOID:0110801
Synonyms: autosomal recessive spastic paraplegia 49; autosomal recessive spastic paraplegia type 49; hereditary sensory and autonomic neuropathy type IX; hereditary sensory and autonomic neuropathy type IX, with developmental delay; hereditary spastic paraplegia 49; HSAN9
Parent terms: is a hereditary sensory and autonomic neuropathy; is a autosomal recessive disease; is a hereditary spastic paraplegia
Evidence codes: ISO sequence orthology

Genes annotated directly (1):
- Tecpr2 (tectonin beta-propeller repeat containing 2): ISO from OMIM; ISO from ClinVar PMID:16199547
